# cognitive function

Organism: Homo sapiens
Source: Harmonizome dataset GAD Gene-Disease Associations
Set type: disease
Association: gene-disease associations curated from genetic association studies
Measurement: genetic association by data aggregation from genome-wide association and other genetic association studies

Intellectual or mental process whereby an organism becomes aware of or obtains knowledge. (Experimental Factor Ontology, EFO_0003925)

Genes (7):
DISC1, COMT, GRIN2B, DRD4, SLC6A4, MAOA, DRD2
